Organism: Homo sapiens
Source: MSigDB 2026.2.Hs, GO biological process

Members (36):
ANXA1 ARG1 ARG2 ASCL2 BATF BCL6 BCL6B CCR2 CD74 CD81 CD86 DENND1B FCER1A GATA3 IFNA2 IFNB1 IFNL1 IGHE IL10 IL18 IL27RA IL4 IL6 KMT2A MEN1
MYB NLRP3 NOD2 PRKCZ RARA RSAD2 SOCS5 TBX21 TNFSF4 TRAF3IP2 XCL1

Set: GOBP_TYPE_2_IMMUNE_RESPONSE
type 2 immune response
Exact source: GO:0042092
